Organism: Homo sapiens
Source: GenCC gene-disease validity submissions

Genes (1):
- FZD5 (frizzled class receptor 5): strong (autosomal dominant, G2P) PMID:26908622; strong (autosomal dominant, PanelApp Australia) PMID:26908622 PMID:32737437

Disease: microphthalmia/coloboma 11
Identifier: MONDO:0958239
